# BL2739 (ZNF335)

Organism: Homo sapiens
Source: Harmonizome dataset NURSA Protein Complexes
Set type: protein complex
Association: protein-protein complex associations by identification of protein in complex recovered using IP-MS
Measurement: protein complex by immuno-precipitation followed by mass spectrometry

Genes (56):
ALYREF BAZ2B CLTC CPSF6 DDX17 DDX21 DDX5 DIABLO EEF1A1 EEF1A2 EIF2S1 FIP1L1 FLNA GATAD2B HCFC1 HMBOX1 HNF1B HNRNPK HNRNPM HNRNPR HNRNPU HSPA1B HSPA1L HSPA5 HSPA8
HSPA9 HSPB1 HSPD1 KAT8 LMNA MATR3 MKI67 NCOR1 NOLC1 NUMA1 POLR1G PSME3 RIF1 RPL23AP5 RPL9 RPLP2 S100A7 SENP3 SF3A1 SFPQ SLTM SPTAN1 SPTBN1 TCOF1 TMPO
TOP2A TUBA1A TUBB2A TUBB3 TUBB4B UBA52
